Organism: Homo sapiens
Source: GenCC gene-disease validity submissions

Genes (1):
- TREH (trehalase): supportive (autosomal dominant, Orphanet)

Disease: diarrhea-vomiting due to trehalase deficiency
Identifier: MONDO:0012803
